ABCD syndrome
Homo sapiens, Rat Genome Database disease ontology annotations

A syndrome that is characterized by albinism, black lock, cell migration disorder of the neurocytes of the gut and sensorineural deafness and has material basis in a mutation in the endothelin B receptor gene (EDNRB).

Identifier: DOID:0050600
Synonyms: ABCDS; albinism, black lock, cell migration disorder of the neurocytes of the gut, and deafness
Parent terms: is a autosomal recessive disease; is a Waardenburg syndrome
Evidence codes: EXP inferred from experiment; IAGP association of genotype and phenotype

Genes annotated directly (1):
- EDNRB (endothelin receptor type B): EXP from CTD; IAGP from OMIM
